JHOS-4
Homo sapiens, Harmonizome dataset COSMIC Cell Line Gene CNV Profiles

A immortal human ovary-derived fibroblast cell line cell that has the characteristics: Human ovary serous cyst adenocarcinoma cell line. Cell growth is slow. (Cell Line Ontology, CLO_0051443)

Set type: cell line
Association: gene-cell line associations by copy number variation of gene across cell lines
Measurement: copy number variation by microarray

Low copy number (814):
CT47A2, SLC25A43, UST, MAP7D3, IPCEF1, GPR119, ADGRG4, LINC01558, LINC00602, MIR181A2HG, FRMD1, MIR4644, LOC100128176, CT47A1, CT47A9, AFDN-DT, ARHGAP36, PCMT1, RAET1K, ARPC5L, LPAL2, MIR3692, PPP1R14C, SNX9, GLUD2,
NKRF, RPS6KA2-IT1, IGSF1, C6orf120, ZC3H12D, BCORL1, CT47A6, CT47A5, RAET1E, SMOC2, ELF4, RHOXF2B, CD40LG, ZCCHC12, IYD, AKAP14, KIAA1210, AKAP12, ZBTB2, CT47B1, GOLGA1, ZNF75D, IL13RA1, LPA, SOWAHD,
LOC100289495, LINC00473, UPF3B, LOC100129520, OLFML2A, SLC22A3, MAS1, MIR181B2, PGM5, MIR1913, SLC25A5-AS1, PDCD2, LINC00892, FAM120B, NUP43, ARHGEF6, MIR181A2, DACT2, PDE10A, TBXT, LUZP4, AIRN, NDUFA1, BRS3, MTHFD1L,
MYCT1, SNORA69, ENOX2, TFB1M, CT47A7, CT47A4, UBE2A, NOX3, CNKSR3, FHL1, LONRF3, KIF25, DLL1, LOC441178, SYNJ2-IT1, RPL39, RPL35, IL13RA2, CT47A3, LINC00242, PPIL4, SMIM10L2A, VGLL1, RNF113A, SLC9A6,
CT45A3, PRR18, C6orf118, AIFM1, SUMO4, TAB2, PHF10, CT45A1, RMND1, ULBP3, ULBP1, RBMX2, CT45A2, PABIR1, PSMB1, CLDN20, LOC154449, SLC22A2, ZNF449, LOC729603, RAB33A, STEEP1, SERAC1, NKAP, SFT2D1,
SLC22A1, OR13H1, LINC00574, SASH1, MPC1, TMEM252, PGRMC1, DYNLT2, ETDB, SLC25A5, INTS6L, ULBP2, GTF2H5, OPRM1, ADGRD2, CT47A10, VIP, ZNF280C, TBP, AFDN, SYNJ2, RHOXF1, NR6A1, SLC25A14, WDR38,
NR5A1, CT47A11, HTATSF1, IGF2R, TMEM242, RAET1L, MMGT1, RAET1G, MIR934, DCPH1, HGC6.3, LRP11, ZDHHC14, DOK2, PNLDC1, GPR101, SFTPC, LINC02901, GINM1, ACAT2, TMEM181, MCPH1, XKR5, CSGALNACT1, MIR503HG,
TNFRSF10B, BIN3, LPL, LINC00629, ASAH1, REEP4, ADAM28, PPP1R3B, NKAPP1, FGF17, USP17L1, MOSPD1, XPO7, ARID1B, LZTS1-AS1, TULP4, NEFL, NEFM, MIR503, WDR27, SYTL3, MIR450B, FRMD7, FGF13, ERI1,
SMARCA1, MIR4659B, MIR4659A, GFRA2, LOC157273, ZDHHC9, PDLIM2, TNKS, OSTCP1, MIR766, RPS18P9, SNORA20, ANGPT2, ATP6V1B2, XPNPEP2, PLEKHG1, DEFB1, MIR597, SEPTIN6, CUL4B, RHOBTB2, SNORA29, WTAP, APLN, RBMX,
SCAF8, LOC100128993, KATNA1, LOC100129518, RTL8B, RTL8A, RTL8C, MIR4660, LATS1, ZBTB33, MIR542, C1GALT1C1, MIR124-1HG, TIAM2, LZTS1, RAP2C, LOC286114, SMIM10L2B, TCP1, LAMP2, STK26, SASH3, ATP1B4, LGI3, NAT1,
SORBS3, SYNE1, SOD2, SMIM10, ADAMDEC1, SLC18A1, NPM2, OCRL, MIR4466, PHF6, NAT2, MRPL18, EBF2, PCM1, EGR3, EZR, MIR450A1, MIR450A2, MIR124-1, SNORD61, EZR-AS1, LOC100287015, CT45A5, C8orf58, SAGE1,
DYNLT1, MIR3918, UTP14A, CT45A6, PABIR2, CHMP7, PLAC1, PABIR3, SH2D4A, ADAM7, MIR424, RBMXL3, MCTS1, INTS10, PEBP4, HS6ST2, NUDT18, FHIP2B, TAGAP, TCEAL2, USP26, MIR19B2, ZMAT1, HPRT1, MIR106A,
CCDC160, DCX, MIR363, FNDC1, CDR1, MBNL3, MSR1, PRPS1, RSPH3, TRPC5OS, ALG13, PAK3, TCEAL6, NXF5, TUSC3, HS6ST2-AS1, FGF13-AS1, TNFRSF10A-DT, DMTN, MIR20B, TMEM255A, DCAF12L1, SOX3, TSC22D3, CAPN6,
MIR92A2, HR, BEX5, CXorf66, MIR18B, TNFRSF10A, MIR504, MIR320D2, LINC00632, SRD5A1P1, LOC389895, ARMCX2, BNIP3L, DCAF12L2, TFDP3, FAM86B3P, LDOC1, RNU6-28P, MIR505, ATP11C, F9, MIR383, TCP11X2, LRCH2, MAGEC2,
ZIC3, SERTM2, DOCK5, NXT2, SPANXN4, SPANXN3, TMSB15A, NXF2, GNRH1, CDCA2, KCTD9, USP17L4, SLITRK4, KCNE5, FAM66B, CHRDL1, CRIPTO3, GPC4, ACSL4, GPC3, UBE2NL, SPANXN2, MAGEC3, MAGEC1, PPP2R2A,
LOC286083, KBTBD11, SPANXA2, ACTRT1, SPANXC, DLGAP2, CLN8, ARHGEF10, MIR596, SPANXA2-OT1, MYOM2, ERICH1, PHACTR1, LRMDA, AGPAT4-IT1, AGPAT4, ZNF765, MIR1264, MAP3K4, ZNF525, CEP43, MIR3939, MIR1912, MIR764, NPTN,
HTR2C, CCR6, TCP10L2, THBS2, RPS6KA2, RGS17, TJP2, FBXO30, RAB32, TTLL2, DOCK11, SHPRH, XIAP, SMC5, THOC2, PTAR1, KLHL13, KLF9, FBXO5, MIR204, CFAP95, WDR44, PPP6C, UNC93A, PLG,
FXN, PLS3, CCDC170, APBA1, ADGB, STXBP5-AS1, MIR1298, GRM1, PIP5K1B, GPR31, RNASET2, SLC6A14, TCP10L3, PRKACG, ENTREP1, EPM2A, AGTR2, MIR448, MAMDC2, ESR1, CEMIP2, LOC642776, LOC100507557, MIR1911, SCAI,
MTRF1L, MIR1277, BANCR, DENND10P1, PCDH7, MIR4275, PPARGC1A, SNORA35, CCDC149, DHX15, MICU3, FAM167A-AS1, BLK, CCKAR, STIM2, RBPJ, MIR573, TDH, MTMR9, ZDHHC2, SLC35G5, XKR6, FGF20, SOD3, FAM167A,
LINC00208, MIR598, POLR3D, MTMR7, NKX2-6, ANAPC4, CLDN23, AMOT, RP1L1, LOC286059, PI4K2B, DEFA9P, SH2D1A, SEL1L3, NKX3-1, MTUS1, PSD3, MIR320A, PINX1, DEFA11P, DEFA5, SOX7, CNOT7, PIWIL2, ENTPD4,
SAMD5, ZCCHC4, FGL1, DEFA6, SLC25A37, LOC100507156, PDGFRL, SEPSECS, VPS37A, DEFA8P, MFHAS1, GRIA3, SMIM20, STC1, PRSS55, SLC34A2, AGPAT5, TRPM3, LGI2, C8orf74, SLC7A2, PHYHIP, LHFPL1, LOXL2, BMP1,
R3HCC1, MIR1322, MIR4329, SNORA9, LOC100506990, LOC729732, SRPX2, LINC02905, NEIL2, TBC1D19, DEFB130A, TNMD, FAM86B1, TSPAN6, FAM86B2, GATA4, ARL13A, CAHM, ARMCX6, TIMM8A, STXBP5, LOC392196, DNAAF6, TNFRSF10D, TMEM35A,
CSTF2, DEFB136, RIPPLY1, SLC39A14, DEFB135, RPL36A, TRPC5, TENM1, RPL36A-HNRNPH2, XKRX, MSRA, ATG4A, CENPI, RBM41, NUP62CL, STAG2, ZNF705D, PSMD10, PRAG1, RADX, NOX1, ARMCX3, TRMT2B, QKI, SERPINA7,
MID2, DKFZp451B082, ARMCX1, GLA, DEFB134, TAF7L, DEFA1B, VSIG1, ARMCX4, DRP2, RTL4, PWWP3B, TBC1D8B, LOC254896, TEX13B, RNF128, BTK, PPP3CC, MCF2, PACRG-AS1, HNRNPH2, TNFRSF10C, DEFA4, MIR1256, FAM90A25P,
FAM66D, TRMT9B, MORF4L2, H2BW1, CTSB, FAM199X, TMEM164, AMMECR1, TMEM31, LOC286437, H2BW4P, TCEAL4, ESX1, TMSB15B, H2BW2, LONRF1, MORF4L2-AS1, FDFT1, PACRG, SYTL4, PCDH19, SNORD96B, RAB40AL, GLRA4, SLC25A53,
ZCCHC18, FAM90A2P, LOC340357, LINC00681, COL4A6, COL4A5, ARMCX5, CLDN2, MIR3926-1, GPRASP2, GPRASP1, MIR3926-2, ARMCX5-GPRASP2, NXF4, RTL9, GUCY2F, GPRASP3, IRS4, MORC4, MIR548I3, DEFT1P, SNORD112, BEX1, RAB40A, BEX2,
DLC1, USP17L8, NXF3, TCEAL9, LINC00630, RAB9B, TCEAL3, TCEAL7, FAM66E, PLP1, TCEAL5, MIR3978, TCEAL1, TCEAL8, BEX4, MAGEB1, C8orf48, FTHL17, MAGEB4, NR0B1, MAGEB3, MAGEB2, DEFA1, BEX3, NRK,
LOC643486, CBLL2, PTCHD1, SAT1, ACOT9, GK, SMS, YY2, PPP4R3C, XRCC6P5, PRDX4, MBTPS2, RPL9, CHM, PCDH11X, IL1RAPL2, NAP1L3, DEFB109A, POU3F4, TEX13A, USP17L3, MED14, ZFX-AS1, FBXO25, KLHL15,
PHEX, FAM47B, PDK3, TASL, MAGEB5, APOO, CXorf58, MPC1L, LOC100132831, IL1RAPL1, SUPT20HL2, DCAF8L2, MAGEB6, CXorf38, ATP6AP2, EIF2S3, OR4F21, TDRP, SGCZ, SUPT20HL1, TAB3, PHEX-AS1, DCAF8L1, DACH2, POF1B,
TGIF2LX, ZNF711, SATL1, FAM133A, RPS6KA6, UBE2DNL, SYTL5, DYNLT3, SRPX, CFAP47, TSPAN7, ZFX, VENTXP1, MID1IP1, USP9X, ARX, DEFB109B, RPGR, MAGEB18, MAGEB16, DDX53, MAGEB10, SMPX, CPXCR1, PABPC5,
HDX, PRRG1, LANCL3, KLHL4, APOOL, CYLC1, PCYT1B, CYBB, SCARNA23, TMEM47, OTC, CSMD1, ZNF596, RPL23AP53, KLHL34, XK, POLA1, BCOR, FAM47A, CNKSR2, FTHL18P, SNORD74, USP17L2, RPA4, USP17L7,
ZNF705G, PRKN, FAM47C, DEFA10P, ZNF705A, MIR876, MIR873, C9orf72, IFNK, EQTN, MOB3B, REXO6P, FAM66A, LRRC19, CAAP1, TEK, PLAA, DIAPH2, IFT74, DEFB4A, SPAG11A, FAM90A10, FAM90A7, DEFB107B, DEFB107A,
LOC649352, DEFB105A, LINGO2, ZNF705B, LOC100506422, SPAG11B, DEFB4B, DEFB106A, DEFB104B, TUSC1, DEFB103A, DMD, IZUMO3, ELAVL2
